microRNA set: regulation of melanin biosynthetic process
Species: Homo sapiens
Database: miEAA, miRPathDB GO Biological process mature

microRNAs (2):
hsa-miR-154-5p, hsa-miR-155-5p
